# Acoustic neuroma

Organism: Homo sapiens
Source: Enrichr library Rare Diseases GeneRIF ARCHS4 Predictions
Set type: genes associated with a disease
Resource: https://www.ncbi.nlm.nih.gov/gene/about-generif

Genes (200):
U2AF2 MYBBP1A NIBAN2 TRIO SDF4 ARHGEF2 SCAF1 PKM SHC1 PCNX3 ANKRD52 LARP1 FLNA RNF40 EEF2 CLPTM1 WDR5 PRKCSH CAPN2 SMARCD2 MPRIP CERS2 HDGF DLST PES1
ATXN2L MAPKAP1 STIP1 ACTN1 PIP5K1A ACIN1 PVR AKT1S1 SZRD1 LMNA TMEM63B REXO1 CANX VARS1 LAMP1 FLII HNRNPL NUP188 KHSRP ETF1 CMTR1 NOP9 ADAM15 ESYT2 PSMD3
SNX33 RAB35 SLC7A1 CLIC4 CCAR2 DHX37 SEC16A PHRF1 B4GALT5 TRRAP ABCC1 NUP98 INF2 FUBP3 WDR1 NUP153 PRPF19 MYOF CLTC CAD HUWE1 UPF1 SART1 PTBP1 FAM168B
AP3D1 SCRIB GRINA CTNNA1 ADAM9 SURF4 GPR107 PRPF8 TPM4 POFUT1 EIF4H MMP14 NFE2L1 CRTAP SMG5 CHPF2 FOXM1 ZDHHC5 CARM1 SUPT6H CAPNS1 ISY1-RAB43 ZFP91 PFKFB3 DVL3
PLXNB2 LMNB1 GCN1 NELFB NSUN2 NACC1 MAFG YKT6 CNOT1 CENPB TAOK2 RPTOR TRIM25 CNOT12 CALR EIF4G1 SEPTIN9 CPSF7 ARHGEF11 PTPN1 EIF3B ABL1 SEC61A1 TRIM28 SENP3
GTF3C1 PIEZO1 ERF SLC39A7 TRIP10 ANAPC2 ACTN4 IER3 HDLBP RAD23B TRIP12 DDX54 NCOR2 SLC1A5 ERGIC1 TAF15 PTPA INPPL1 SSRP1 MAPKAPK2 KIFC1 SLC12A4 TBC1D9B SBNO2 ATP13A3
BCL9L ZC3H7B GANAB ICMT NDST1 AKT1 GATAD2A APH1A USP5 LONP1 GALNT2 MYO1E TRAF7 NPLOC4 INCENP PTPN11 FAM120A IPO7 SLC4A2 BAG6 BLTP2 CYFIP1 MOGS KPNB1 IRAK1
E2F1 ADIPOR2 CNOT3 LASP1 RANGAP1 VCP CDC42BPB UBE2Z LRRC59 PRRC2A UBE3C CLUH DHX38 MYO1C HMGXB3 KDM5C P4HB MYH9 TPD52L2 INTS1 HNRNPUL1 LMNB2 RAB5C MAFK GIPC1
